# positive regulation of gamma-delta t cell activation

Organism: Homo sapiens
Source: Harmonizome dataset GO Biological Process Annotations
Set type: biological process
Association: gene-biological process associations from curated gene annotations
Measurement: association by literature curation

Any process that activates or increases the frequency, rate or extent of gamma-delta T cell activation. (Gene Ontology, GO_0046645)

Genes (7):
STAT5B STAT5A SYK NCKAP1L NOD2 LCK LILRB1

Link: http://amigo.geneontology.org/amigo/term/GO:0046645
